# CSNK1A1

Organism: Homo sapiens
Source: Enrichr library KEA 2015
Set type: substrates of a kinase
Resource: http://amp.pharm.mssm.edu/Enrichr

Genes (84):
- AHCYL1 (adenosylhomocysteinase like 1)
- AKT2 (AKT serine/threonine kinase 2)
- APC (APC regulator of Wnt signaling pathway)
- AQP2 (aquaporin 2)
- ARID3A (AT-rich interaction domain 3A)
- ATF1 (activating transcription factor 1)
- ATP1A1 (ATPase Na+/K+ transporting subunit alpha 1)
- BACE1 (beta-secretase 1)
- BID (BH3 interacting domain death agonist)
- BLK (BLK proto-oncogene, Src family tyrosine kinase)
- BSN (bassoon presynaptic cytomatrix protein)
- CAPN1 (calpain 1)
- CARD11 (caspase recruitment domain family member 11)
- CASQ1 (calsequestrin 1)
- CDC25A (cell division cycle 25A)
- CDCA7 (cell division cycle associated 7)
- CDH1 (cadherin 1)
- CDK5 (cyclin dependent kinase 5)
- CLTB (clathrin light chain B)
- CNOT12 (CCR4-NOT transcription complex subunit 12)
- CREB1 (cAMP responsive element binding protein 1)
- CREM (cAMP responsive element modulator)
- CSN2 (casein beta)
- CSNK1E (casein kinase 1 epsilon)
- CTNNB1 (catenin beta 1)
- CTPS2 (CTP synthase 2)
- DAGLA (diacylglycerol lipase alpha)
- DEPTOR (DEP domain containing MTOR interacting protein)
- DLGAP2 (DLG associated protein 2)
- DLGAP4 (DLG associated protein 4)
- DPF2 (double PHD fingers 2)
- ECE1 (endothelin converting enzyme 1)
- EIF2B5 (eukaryotic translation initiation factor 2B subunit epsilon)
- EIF6 (eukaryotic translation initiation factor 6)
- ENAM (enamelin)
- EPB41L3 (erythrocyte membrane protein band 4.1 like 3)
- FADD (Fas associated via death domain)
- FAS (Fas cell surface death receptor)
- FOXG1 (forkhead box G1)
- FOXO1 (forkhead box O1)
- GJC1 (gap junction protein gamma 1)
- HDAC1 (histone deacetylase 1)
- HIRIP3 (HIRA interacting protein 3)
- HNRNPC (heterogeneous nuclear ribonucleoprotein C)
- HSP90B1 (heat shock protein 90 beta family member 1)
- IFNAR1 (interferon alpha and beta receptor subunit 1)
- IRS1 (insulin receptor substrate 1)
- KCNIP3 (potassium voltage-gated channel interacting protein 3)
- LEMD3 (LEM domain containing 3)
- LGALS3 (galectin 3)
- LRP6 (LDL receptor related protein 6)
- MDM4 (MDM4 regulator of p53)
- NEFM (neurofilament medium chain)
- NEK6 (NIMA related kinase 6)
- NFAT5 (nuclear factor of activated T cells 5)
- NFATC3 (nuclear factor of activated T cells 3)
- PCLO (piccolo presynaptic cytomatrix protein)
- PDCL3 (phosducin like 3)
- PHLPP1 (PH domain and leucine rich repeat protein phosphatase 1)
- PPP1R1B (protein phosphatase 1 regulatory inhibitor subunit 1B)
- PRG4 (proteoglycan 4)
- PRH1 (proline rich protein HaeIII subfamily 1)
- PRKN (parkin RBR E3 ubiquitin protein ligase)
- PSEN2 (presenilin 2)
- RHOB (ras homolog family member B)
- RPS6KA1 (ribosomal protein S6 kinase A1)
- RPS6KA4 (ribosomal protein S6 kinase A4)
- RTF1 (RTF1 homolog, Paf1/RNA polymerase II complex component)
- SAT1 (spermidine/spermine N1-acetyltransferase 1)
- SLC18A2 (solute carrier family 18 member A2)
- SLC24A2 (solute carrier family 24 member 2)
- SLC4A1 (solute carrier family 4 member 1 (Diego blood group))
- SNCA (synuclein alpha)
- SON (SON DNA and RNA binding protein)
- STON1 (stonin 1)
- TARDBP (TAR DNA binding protein)
- TBX21 (T-box transcription factor 21)
- TNF (tumor necrosis factor)
- TNK2 (tyrosine kinase non receptor 2)
- TP53 (tumor protein p53)
- TRPM4 (transient receptor potential cation channel subfamily M member 4)
- VHL (von Hippel-Lindau tumor suppressor)
- YWHAQ (tyrosine 3-monooxygenase/tryptophan 5-monooxygenase activation protein theta)
- YWHAZ (tyrosine 3-monooxygenase/tryptophan 5-monooxygenase activation protein zeta)
